Organism: Homo sapiens
Source: Enrichr library Elsevier Pathway Collection
Set type: genes taking part in a curated pathway
Resource: http://www.transgene.ru/disease-pathways/

Genes (43):
- FOS (Fos proto-oncogene, AP-1 transcription factor subunit)
- RASGRP1 (RAS guanyl releasing protein 1)
- PLCG1 (phospholipase C gamma 1)
- KDR (kinase insert domain receptor)
- PAK1 (p21 (RAC1) activated kinase 1)
- FLT1 (fms related receptor tyrosine kinase 1)
- CDC42 (cell division cycle 42)
- SHC1 (SHC adaptor protein 1)
- MAP3K11 (mitogen-activated protein kinase kinase kinase 11)
- RAF1 (Raf-1 proto-oncogene, serine/threonine kinase)
- MAPKAPK2 (MAPK activated protein kinase 2)
- MAP3K1 (mitogen-activated protein kinase kinase kinase 1)
- COL18A1 (collagen type XVIII alpha 1 chain)
- ITPR1 (inositol 1,4,5-trisphosphate receptor type 1)
- MAP2K3 (mitogen-activated protein kinase kinase 3)
- MAPK10 (mitogen-activated protein kinase 10)
- MAP2K2 (mitogen-activated protein kinase kinase 2)
- MAPK1 (mitogen-activated protein kinase 1)
- VEGFD (vascular endothelial growth factor D)
- JUN (Jun proto-oncogene, AP-1 transcription factor subunit)
- MAPK9 (mitogen-activated protein kinase 9)
- MAPK8 (mitogen-activated protein kinase 8)
- PTK2B (protein tyrosine kinase 2 beta)
- VEGFC (vascular endothelial growth factor C)
- RAC1 (Rac family small GTPase 1)
- MAPK3 (mitogen-activated protein kinase 3)
- MAPK14 (mitogen-activated protein kinase 14)
- MAP2K4 (mitogen-activated protein kinase kinase 4)
- GRB2 (growth factor receptor bound protein 2)
- PDPK1 (3-phosphoinositide dependent protein kinase 1)
- CREB1 (cAMP responsive element binding protein 1)
- VAV2 (vav guanine nucleotide exchange factor 2)
- SRC (SRC proto-oncogene, non-receptor tyrosine kinase)
- MAP2K7 (mitogen-activated protein kinase kinase 7)
- FLT4 (fms related receptor tyrosine kinase 4)
- RASGRF1 (Ras protein specific guanine nucleotide releasing factor 1)
- VEGFA (vascular endothelial growth factor A)
- MAP2K1 (mitogen-activated protein kinase kinase 1)
- MAPKAPK3 (MAPK activated protein kinase 3)
- RPS6KA5 (ribosomal protein S6 kinase A5)
- MAP2K6 (mitogen-activated protein kinase kinase 6)
- MYC (MYC proto-oncogene, bHLH transcription factor)
- SOS1 (SOS Ras/Rac guanine nucleotide exchange factor 1)

Gene set: VEGFR -> AP-1/CREB/MYC Signaling
